Organism: Homo sapiens
Source: Harmonizome dataset PFOCR Pathway Figure Associations 2023
Set type: pathway

Genes (23):
- ADAM10 (ADAM metallopeptidase domain 10)
- ANGPT1 (angiopoietin 1)
- ARAF (A-Raf proto-oncogene, serine/threonine kinase)
- ATF1 (activating transcription factor 1)
- BAD (BCL2 associated agonist of cell death)
- BRAF (B-Raf proto-oncogene, serine/threonine kinase)
- CAMK4 (calcium/calmodulin dependent protein kinase IV)
- CRK (CRK proto-oncogene, adaptor protein)
- CXCR4 (C-X-C motif chemokine receptor 4)
- EGF (epidermal growth factor)
- FGF1 (fibroblast growth factor 1)
- FYN (FYN proto-oncogene, Src family tyrosine kinase)
- GRB2 (growth factor receptor bound protein 2)
- JAK2 (Janus kinase 2)
- MOS (MOS proto-oncogene, serine/threonine kinase)
- OCA2 (OCA2 melanosomal transmembrane protein)
- PXN (paxillin)
- RGS3 (regulator of G protein signaling 3)
- SDCBP (syndecan binding protein)
- SRC (SRC proto-oncogene, non-receptor tyrosine kinase)
- SRF (serum response factor)
- STAT1 (signal transducer and activator of transcription 1)
- STAT3 (signal transducer and activator of transcription 3)

Gene set: PMC3154935__F4
Influence of Stochastic Gene Expression on the Cell Survival Rheostat after Traumatic Brain Injury (Pathway Figure Optical Character Recognition, )
Study: PMC3154935
Link: https://pfocr.wikipathways.org/figures/PMC3154935__F4.html
